Spermatid Development (GO:0007286)
Homo sapiens, Enrichr library GO Biological Process 2026

Set type: genes annotated to a Gene Ontology biological process
Resource: http://www.geneontology.org/

Genes (79):
ACRBP ACTL7A ADAD2 ADGB ADGRG2 AGFG1 AGFG2 ARMC3 AXDND1 BBS4 CCDC146 CCDC159 CCDC178 CCDC181 CCDC42 CCDC62 CCDC63 CDYL CEP57 CFAP53 CIB1 DDX25 DNAH12 DPY19L2 DRC9
EIF4G3 EPC1 FAM170A FAM9A FAM9B FAM9C FNDC3A FXR1 GALNTL5 HSPA2 ING2 IQCN JAM2 KAT5 KLC3 MEIOC MKKS NECTIN2 NME5 OSBP2 PDCL2 PFN4 PIWIL1 PLD6 PRM2
PYGO1 RFX2 RIMBP3 RIMBP3B RIMBP3C RSPH1 RSPH6A SEC23IP SEPTIN12 SEPTIN14 SOX30 SPACDR SPAG17 SPANXB1 SPATA16 SPINK2 STK33 SUN5 SYCP3 TDRD5 TNP1 TSSK1B TSSK2 TSSK3 TSSK6
TTC21A TUBG1 YTHDC2 ZMYND15
